# ATP-dependent polynucleotide 5'-hydroxyl-kinase activity

Organism: Schizosaccharomyces pombe
Source: Gene Ontology annotations
Aspect: molecular function
Evidence codes: IEA electronic annotation

Catalysis of the reaction: ATP + 5'-dephosphopolynucleotide = ADP + 5'-phosphopolynucleotide. The polynucleotide may be DNA or RNA.

Genes annotated directly (1):
- pnk1 (DNA kinase/phosphatase Pnk1): enables, IEA

Further genes annotated to more specific terms (2):
SPOM_SPAC11H11.03C, SPOM_SPAC22H10.05C

Identifier: GO:0051734
Parent terms: is a polynucleotide 5'-hydroxyl-kinase activity
Child terms with annotated genes: ATP-dependent polydeoxyribonucleotide 5'-hydroxyl-kinase activity (2); ATP-dependent polyribonucleotide 5'-hydroxyl-kinase activity (1)
